Organism: Mus musculus
Source: Gene Ontology annotations
Aspect: biological process
Evidence codes: IEA electronic annotation; ISO sequence orthology

Genes annotated directly (1):
- Cdipt (CDP-diacylglycerol--inositol 3-phosphatidyltransferase): involved in, ISO; IEA

Further genes annotated to more specific terms (13):
Agpat3, Agpat2, Gpat4, Gpam, Agpat5, Cds2, Gpat3, Agpat1, Gpat2, Agpat4, Tamm41, Lclat1, Cds1

GO term: CDP-diacylglycerol metabolic process
The chemical reactions and pathways involving CDP-diacylglycerol, CDP-1,2-diacylglycerol, a substance composed of diacylglycerol in glycosidic linkage with cytidine diphosphate. It is a common intermediate in phospholipid biosynthesis.
Identifier: GO:0046341
Synonyms: CDP-diacylglycerol metabolism
Parent terms: is a glycerophospholipid metabolic process
Child terms with annotated genes: CDP-diacylglycerol biosynthetic process (13)
